# S-adenosylmethionine-dependent methyltransferase activity

Organism: Escherichia coli K-12
Source: Gene Ontology annotations
Aspect: molecular function
Evidence codes: IDA direct assay; IEA electronic annotation

Catalysis of the transfer of a methyl group from S-adenosyl-L-methionine to a substrate.

Genes annotated directly (3):
- prmC (protein-(glutamine-N(5)) methyltransferase): enables, IDA PMID:11805295
- tehB (tellurite methyltransferase): enables, IDA PMID:21244361; IEA
- prmB (ribosomal protein L3 N(5)-glutamine methyltransferase): enables, IDA PMID:11847124

Genes annotated directly: enables, IEA (12):
bioC cheR mnmC rlmC rlmG rlmM rsmC rsmF trmA trmL yafE yafS

Further genes annotated to more specific terms (36):
rlmA, rlmF, rsmH, yfiC, trmJ, hsdM, rsmG, rlmJ, rsmB, rlmD, trmH, rlmB, trmD, cysG, rsmD, trmO, rsmJ, trmB, dam, yfdM, rsmI, prmA, rlmE, rlmN, rlmL,
ubiG, rsmE, dcm, cfa, pcm, tam, rlmI, yhdJ, mmuM, rsmA, rlmH

Identifier: GO:0008757
Synonyms: S-adenosyl methionine-dependent methyltransferase activity; SAM-dependent methyltransferase activity
Parent terms: is a methyltransferase activity
Child terms with annotated genes: DNA (cytosine-5-)-methyltransferase activity (1); protein-L-isoaspartate (D-aspartate) O-methyltransferase activity (1); tRNA (5-methylaminomethyl-2-thiouridylate)(34)-methyltransferase activity (1); uroporphyrin-III C-methyltransferase activity (1); rRNA methyltransferase activity (23); cyclopropane-fatty-acyl-phospholipid synthase activity (1); S-adenosylmethionine-homocysteine S-methyltransferase activity (1); protein-glutamate O-methyltransferase activity (1); site-specific DNA-methyltransferase (adenine-specific) activity (4); polyprenyldihydroxybenzoate methyltransferase activity (1); lysine N-methyltransferase activity (1); tRNA (guanine) methyltransferase activity (3); tRNA (adenine) methyltransferase activity (3); tRNA (cytidine) methyltransferase activity (3); tRNA (uracil(54)-C5)-methyltransferase activity, S-adenosyl methionine-dependent (1); trans-aconitate 2-methyltransferase activity (1); tellurite methyltransferase activity (1); protein-glutamine N-methyltransferase activity (2); 3-demethylubiquinol 3-O-methyltransferase activity (1); N-terminal protein N-methyltransferase activity (1)
